Organism: Homo sapiens
Source: Enrichr library DepMap CRISPR GeneDependency CellLines 2023
Set type: genes whose CRISPR knockout reduces the fitness of a cancer cell line
Resource: https://depmap.org/

Genes (349):
TAF1D, TCERG1, WAPL, METTL15, MDM2, OR2L3, PTGES3, WWTR1, NHERF1, MYL4, TADA2A, SEPTIN14, RNF41, KRAS, C5orf15, KMT2A, CDH6, MAPKAPK2, EXTL2, SMS, EXOC8, LSM14A, BARD1, NCOA6, PDS5A,
STK3, TBL1XR1, ASF1A, KAT7, TM2D2, RIF1, AKTIP, RAB10, CHD7, FGFR1OP2, GDF1, CSH2, ZMIZ1, MALL, QRICH1, CSDE1, RGPD4, EGR2, ITGB5, HSD17B12, UGCG, TIPARP, ACSL4, CA5A, PLIN4,
COG2, LRRC37A3, UBE2H, ZNF579, NIPA2, RHOF, TNS3, IGF1R, HNRNPUL2, BSN, PALS1, LIN9, PEX11B, UCN, KLHDC3, IGF2BP2, COQ2, FOSL2, HOXD13, RRP36, ZNG1A, TSC22D2, LIN7C, CKS2, ARF3,
NCKAP1, EP300, IDH3A, KRT33A, YEATS2, KRTAP10-1, MED10, AAAS, ITGAV, ZFP36L1, PCNX2, WDR73, MZT2A, BCL10, HIF1AN, CERS2, UQCRQ, SMIM7, CASC3, WDR26, UAP1, PABIR1, PAX8, CBLL1, KRTAP9-6,
ZNF428, RHOA, GSTM3, FAAP100, SEPSECS, PIK3R4, MTMR3, NUTM2A, PNKP, OR1E2, SINHCAF, RICTOR, MEIOC, SPAG5, HNF1B, UBIAD1, CEP43, RUNX2, LAMTOR4, RAB14, FBLIM1, TLN1, SLC39A10, PCNX3, NISCH,
AHCYL1, RPP25L, KIAA2013, SLC2A1, INS, FAM168A, CARD10, PARD3, SELENOW, USP38, WDR59, COIL, PPCS, EEF1AKMT3, SETD2, CRB3, ACACA, HEATR5B, VCL, KCNK7, KATNB1, ENKD1, PDCL, PARD6B, LTAP1,
RILP, ATXN10, BCAR1, AKIRIN1, PDPR, EPOP, SEPHS2, DIDO1, PPP2R5B, MATR3, TP53BP2, FPGS, GABARAP, SPTSSA, AFDN, EPB41L5, EDC4, FAF2, MEAF6, HECTD1, CIAO2A, ELOVL1, MIDN, ATP5MC1, LUC7L2,
SEPTIN9, ADH5, SNAP29, MT2A, PIGU, OR4C46, KMT2D, DEFB129, HSF1, BTBD3, PPM1D, WDR83OS, BRI3, YWHAG, RRAGA, POLQ, ATP23, STRIP1, LST1, SETD5, NME2, H1-2, AXL, GOT2, RAPGEF1,
ATP2C1, TUBG2, DVL1, TWF1, UFM1, PKN2, MAPKAP1, SERF2, ZNF322, NFRKB, LRRC57, CITED4, KCTD10, KIAA1143, SMG8, MBTD1, FKBP1A, H4C7, DOCK7, PIGH, KMT2B, SENP2, SCYL1, CDK6, GNB2,
GOLGA8N, CD2BP2, ELMO2, CDH2, ARPC5, RBM10, GOLGA6B, ZNF91, STAMBP, CLCC1, AKR1B15, DHX35, CLK2, KIF18B, P3H1, SAMD4B, ARHGAP11A, SCG5, SLIRP, PIK3CB, H2AC25, KRT86, TEFM, ILK, BRPF1,
OR6C3, AK2, PTK2, B4GALT5, SOCS3, USP1, STAG2, NDE1, KLF6, ERCC6L2, DUXA, MAP3K11, CIMAP3, C2orf68, RELA, VTI1B, SUZ12, SLC25A38, ARID1A, C17orf75, PSTK, ZNF593, PIK3CD, VEZF1, SIAH1,
WASHC3, FERMT2, NFIL3, UBE2Q1, NUP35, TRIO, IPPK, BCAN, AP3B1, SHLD2, TEAD1, SHC1, GOLGA8R, SVBP, RANBP1, GNG5, UBE2Z, PDCD5, APH1A, POLR3D, SBNO2, TEKT2, EEF1E1, UFL1, CEPT1,
SP2, RAB7A, CRK, ARHGEF5, COP1, HEATR3, EMC1, ZC3H13, HSD17B4, IWS1, LRRC37A2, RASA4, PTPN1, PRDM10, GGNBP2, EEFSEC, CDC50A, KMT5B, EFR3A, CAMLG, UBA5, ATXN7L3, CLDN19, CTNNA1, FBXL6,
OR1L6, CRYGD, MSL1, TEN1, SMIM3, OST4, BRAT1, PRKAR1A, CDH15, TBC1D10A, EXOC2, KRTAP4-9, C2CD4D, UGT1A4, ADSS2, SGCE, OR6C6, SSR2, GET1, ARHGEF7, DPM2, PPP1R1A, VCPIP1, NUP188

Gene list: UM-RC-7
